Organism: Homo sapiens
Source: Enrichr library Orphanet Augmented 2021
Set type: genes associated with a disease
Resource: http://www.orphadata.org/

Genes (101):
- ACTMAP (actin maturation protease)
- ANP32B (acidic nuclear phosphoprotein 32 family member B)
- ARF3 (ARF GTPase 3)
- ARHGDIA (Rho GDP dissociation inhibitor alpha)
- ATF7 (activating transcription factor 7)
- ATN1 (atrophin 1)
- ATP6V0C (ATPase H+ transporting V0 subunit c)
- ATXN2L (ataxin 2 like)
- BANF1 (barrier to autointegration nuclear assembly factor 1)
- BICRA (BRD4 interacting chromatin remodeling complex associated protein)
- BRD4 (bromodomain containing 4)
- C22orf46P (chromosome 22 open reading frame 46, pseudogene)
- C6orf136 (chromosome 6 open reading frame 136)
- CALM3 (calmodulin 3)
- CAMTA2 (calmodulin binding transcription activator 2)
- CAPZB (capping actin protein of muscle Z-line subunit beta)
- CCNK (cyclin K)
- CHERP (calcium homeostasis endoplasmic reticulum protein)
- CIZ1 (CDKN1A interacting zinc finger protein 1)
- CS (citrate synthase)
- CTDNEP1 (CTD nuclear envelope phosphatase 1)
- CYB5R3 (cytochrome b5 reductase 3)
- DLGAP4 (DLG associated protein 4)
- DVL3 (dishevelled segment polarity protein 3)
- DYNLRB1 (dynein light chain roadblock-type 1)
- EIF1 (eukaryotic translation initiation factor 1)
- EIF5B (eukaryotic translation initiation factor 5B)
- ENTREP3 (endosomal transmembrane epsin interactor 3)
- FAM222B (family with sequence similarity 222 member B)
- FBRSL1 (fibrosin like 1)
- FOXP4 (forkhead box P4)
- FUS (FUS DNA/RNA binding protein)
- GSK3A (glycogen synthase kinase 3 alpha)
- HNRNPA3 (heterogeneous nuclear ribonucleoprotein A3)
- HNRNPD (heterogeneous nuclear ribonucleoprotein D)
- HNRNPH3 (heterogeneous nuclear ribonucleoprotein H3)
- HNRNPUL2 (heterogeneous nuclear ribonucleoprotein U like 2)
- IKZF4 (IKAROS family zinc finger 4)
- MBD6 (methyl-CpG binding domain protein 6)
- MLF2 (myeloid leukemia factor 2)
- MLXIP (MLX interacting protein)
- MRFAP1 (Morf4 family associated protein 1)
- MT-ATP6 (mitochondrially encoded ATP synthase 6)
- MTATP6P1 (MT-ATP6 pseudogene 1)
- MTCO1P12 (MT-CO1 pseudogene 12)
- MTCO2P12 (MT-CO2 pseudogene 12)
- MTCO3P12 (MT-CO3 pseudogene 12)
- MTND1P23 (MT-ND1 pseudogene 23)
- MTND2P28 (MT-ND2 pseudogene 28)
- MTND4P12 (MT-ND4 pseudogene 12)
- MTND5P11 (MT-ND5 pseudogene 11)
- MTND6P4 (MT-ND6 pseudogene 4)
- NAA60 (N-alpha-acetyltransferase 60, NatF catalytic subunit)
- NCOA6 (nuclear receptor coactivator 6)
- PABPN1 (poly(A) binding protein nuclear 1)
- PCBP1 (poly(rC) binding protein 1)
- PCBP2 (poly(rC) binding protein 2)
- PLBD2 (phospholipase B domain containing 2)
- POM121 (POM121 transmembrane nucleoporin)
- POM121C (POM121 transmembrane nucleoporin C)
- PPDPF (pancreatic progenitor cell differentiation and proliferation factor)
- PRAF2 (PRA1 domain family member 2)
- PRCC (proline rich mitotic checkpoint control factor)
- PRKACA (protein kinase cAMP-activated catalytic subunit alpha)
- PSMC5 (proteasome 26S subunit, ATPase 5)
- PTPN23 (protein tyrosine phosphatase non-receptor type 23)
- RAB11B (RAB11B, member RAS oncogene family)
- RAB5B (RAB5B, member RAS oncogene family)
- RAB7A (RAB7A, member RAS oncogene family)
- RNF208 (ring finger protein 208)
- RNF44 (ring finger protein 44)
- RPL28 (ribosomal protein L28)
- RPS16 (ribosomal protein S16)
- RTL8A (retrotransposon Gag like 8A)
- SAMD4B (sterile alpha motif domain containing 4B)
- SCAMP4 (secretory carrier membrane protein 4)
- SF1 (splicing factor 1)
- SF3B4 (splicing factor 3b subunit 4)
- SLC25A23 (solute carrier family 25 member 23)
- SMG7 (SMG7 nonsense mediated mRNA decay factor)
- SP2 (Sp2 transcription factor)
- SRP68 (signal recognition particle 68)
- SRRM1 (serine and arginine repetitive matrix 1)
- SRRM2 (serine/arginine repetitive matrix 2)
- STX16 (syntaxin 16)
- TAF15 (TATA-box binding protein associated factor 15)
- TARDBP (TAR DNA binding protein)
- TMEM198B (transmembrane protein 198B (pseudogene))
- TP53INP2 (tumor protein p53 inducible nuclear protein 2)
- TPP1 (tripeptidyl peptidase 1)
- TXN2 (thioredoxin 2)
- UBE2V1 (ubiquitin conjugating enzyme E2 V1)
- USB1 (U6 snRNA biogenesis phosphodiesterase 1)
- VAMP2 (vesicle associated membrane protein 2)
- WIPF2 (WAS/WASL interacting protein family member 2)
- YJEFN3 (YjeF N-terminal domain containing 3)
- ZBED3 (zinc finger BED-type containing 3)
- ZMIZ2 (zinc finger MIZ-type containing 2)
- ZNF444 (zinc finger protein 444)
- ZNF580 (zinc finger protein 580)
- ZSWIM9 (zinc finger SWIM-type containing 9)

Gene set: MT-ATP6-related mitochondrial spastic paraplegia ORPHA:320360
